Organism: Homo sapiens
Source: miEAA, NPInter mature

microRNAs (10):
hsa-miR-103a-2-5p, hsa-miR-107, hsa-miR-1225-3p, hsa-miR-1248, hsa-miR-153-3p, hsa-miR-1910-5p, hsa-miR-224-3p, hsa-miR-26a-1-3p, hsa-miR-331-3p, hsa-miR-522-3p

microRNA set: FBXL12
